Organism: Rattus norvegicus
Source: Gene Ontology annotations
Aspect: biological process
Evidence codes: IBA biological aspect of ancestor; IEA electronic annotation; ISO sequence orthology; ISS sequence or structural similarity

Genes annotated directly (13):
- Scfd1 (sec1 family domain containing 1): involved in, ISO
- Pink1 (PTEN induced kinase 1): involved in, IEA; ISO
- Becn1 (beclin 1): acts upstream of or within, ISO
- Fez2 (fasciculation and elongation protein zeta 2): involved in, ISS; ISO
- Nupr1 (nuclear protein 1, transcriptional regulator): involved in, ISS; IEA
- Ehmt2 (euchromatic histone lysine methyltransferase 2): acts upstream of or within, ISO
- Lrrk2 (leucine-rich repeat kinase 2): involved in, IEA; ISO
- Smcr8 (SMCR8-C9orf72 complex subunit): involved in, IEA; ISO
- Fez1 (fasciculation and elongation protein zeta 1): involved in, ISS; IEA; ISO
- Mtm1 (myotubularin 1): acts upstream of or within, ISO | involved in, IBA
- Tmem39a (transmembrane protein 39a): involved in, ISS; IBA; IEA; ISO
- Sec22b (SEC22 homolog B, vesicle trafficking protein): involved in, ISO
- Phf23 (PHD finger protein 23): involved in, ISS; IBA; ISO

GO term: negative regulation of autophagosome assembly
Any process that stops, prevents or reduces the frequency, rate or extent of autophagosome assembly.
Identifier: GO:1902902
Synonyms: down regulation of autophagic vacuole assembly; down regulation of autophagosome biosynthesis; down regulation of autophagosome formation; down-regulation of autophagic vacuole assembly; down-regulation of autophagosome biosynthesis; down-regulation of autophagosome formation
Parent terms: is a negative regulation of macroautophagy; is a negative regulation of organelle assembly; is a regulation of autophagosome assembly
Regulates: negatively regulates autophagosome assembly
